Organism: Arabidopsis thaliana
Source: Gene Ontology annotations
Aspect: biological process
Evidence codes: IMP mutant phenotype

Genes annotated directly (1):
- HPY2 (RING/U-box superfamily protein): involved in, IMP PMID:19682286

GO term: positive regulation of cytokinin-activated signaling pathway
Any process that activates or increases the frequency, rate or extent of cytokinin signaling.
Identifier: GO:0080038
Synonyms: positive regulation of cytokinin mediated signalling
Parent terms: is a positive regulation of signal transduction; is a regulation of cytokinin-activated signaling pathway
Regulates: positively regulates cytokinin-activated signaling pathway
